Organism: Sus scrofa
Source: Gene Ontology annotations
Aspect: molecular function
Evidence codes: IEA electronic annotation

Genes annotated directly (2):
- QARS1 (glutaminyl-tRNA synthetase 1): enables, IEA
- LARS1 (leucyl-tRNA synthetase 1): enables, IEA

GO term: glutamine-tRNA ligase activity
Catalysis of the reaction: ATP + L-glutamine + tRNA(Gln) = AMP + diphosphate + L-glutaminyl-tRNA(Gln).
Identifier: GO:0004819
Synonyms: glutaminyl-tRNA synthetase activity
Parent terms: is a aminoacyl-tRNA ligase activity
